Curated gene-disease associations, DisGeNET
Organism: Homo sapiens

Thyroid Hormone Resistance Syndrome: THRB, TSHR, TRHR
Thyroid Hormone Resistance, Generalized, Autosomal Recessive: THRB
Thyroid Hurthle Cell Carcinoma: NDUFA13
Thyroid Hypoplasia: TSHR, PAX8, SLC26A4
Thyroid Stimulating Hormone Resistance: TSHR
Thyroid associated opthalmopathies: PTGS2, SCD
Thyrotoxic periodic paralysis: KCNJ18, CACNA1S, GABRA3
Thyrotoxicosis: TSHR, MTHFR
Thyrotroph adenoma: CDH23
Thyrotropin deficiency, isolated: TSHB
Thyrotropin, Biologically Inactive: TSHB
Thyrotropin-Releasing Hormone Resistance, Generalized: TRHR
Tibia, Bowing of, with Pseudarthrosis and Pectus Excavatum: MET
Tibia, Hypoplasia of, with Polydactyly: LMBR1
Tibial Muscular Dystrophy: TTN, MYH7
Tic Disorders, Vocal: DRD4, SLC6A3
Tic disorder: DRD4, SLC6A3
Tic, Gestural: SNAP25
Tic, Motor: SNAP25
Tic, Transient: SNAP25
Tic, Vocal: SNAP25
Tick-Borne Diseases: RAPGEF3
Tick-Borne Infections: RAPGEF3
Tietz syndrome: MITF
Timothy syndrome: CACNA1C
Tinnitus: IFNA2, RNR1
Tinnitus of Vascular Origin: IFNA2, RNR1
Tinnitus, Clicking: IFNA2, RNR1
Tinnitus, Leudet: IFNA2, RNR1
Tinnitus, Objective: IFNA2, RNR1
Tinnitus, Spontaneous Oto-Acoustic Emission: IFNA2, RNR1
Tinnitus, Subjective: IFNA2, RNR1
Tinnitus, Tensor Palatini Induced: IFNA2, RNR1
Tinnitus, Tensor Tympani Induced: IFNA2, RNR1
Tn Syndrome: C1GALT1C1
Tooth Agenesis, Familial: MSX1, LTBP3, IRX5
Tooth Agenesis, Selective, 3: PAX9
Tooth Agenesis, Selective, 6: LTBP3
Tooth Agenesis, Selective, X-Linked, 1: EDA
Tooth Diseases: RHOA
